# regulation of Notch signaling pathway

Organism: Danio rerio
Source: FishEnrichr library Phenotype GeneRIF Predicted zscore
Set type: genes predicted for the term from their co-expression with genes already linked to it

Genes (42):
abrab, adgra2, cav1, ccdc80, cdh5, crispld2, dlx4b, draxina, ebf2, egfra, emx3, flt1, fosab, fosl2, foxc1b, gna12a, hapln1a, heg1, hspa12b, igf2b, il6st, jdp2b, kdm6ba, kdr, kdrl,
klf4, ldb2a, lrp5, ltbp3, macf1a, mmp14a, mul2, notch1b, pdgfrb, rhoua, scube1, sele, smad3a, spry4, tgfb1a, tie1, tnfrsf1a
